microRNA set: PCSK2
Species: Homo sapiens
Database: miEAA, miRTarBase mature

microRNAs (25):
hsa-miR-30d-3p, hsa-miR-660-5p, hsa-miR-6843-3p, hsa-miR-522-3p, hsa-miR-3199, hsa-miR-144-5p, hsa-miR-1266-5p, hsa-miR-6848-3p, hsa-miR-30a-3p, hsa-miR-335-3p, hsa-miR-4441, hsa-miR-211-3p, hsa-miR-8052, hsa-miR-4270, hsa-miR-4694-3p, hsa-miR-3664-3p, hsa-miR-500b-3p, hsa-miR-5011-3p, hsa-miR-4328, hsa-miR-224-3p, hsa-miR-6754-5p, hsa-miR-4666b, hsa-miR-1288-3p, hsa-miR-30e-3p, hsa-miR-4518
